# sulfide:quinone oxidoreductase activity

Organism: Drosophila melanogaster
Source: Gene Ontology annotations
Aspect: molecular function
Evidence codes: IBA biological aspect of ancestor; IEA electronic annotation

Catalysis of the reaction: H2S (hydrogen sulfide) + a quinone = S0 (sulfane sulfur) + a hydroquinone.

Genes annotated directly (1):
- Sqor (Sulfide quinone oxidoreductase): enables, IBA; IEA

Identifier: GO:0070224
Synonyms: sulfide-quinone reductase activity; sulphide:quinone oxidoreductase activity
Parent terms: is a oxidoreductase activity, acting on a sulfur group of donors, quinone or similar compound as acceptor
